# Foxp3 (forkhead box P3)

Organism: Mus musculus
Source: TransmiR v3, ChIP-seq

Level 1: binding at a predicted promoter (97):
mmu-mir-92a-1, mmu-mir-7012, mmu-mir-12202, mmu-mir-1936, mmu-mir-25, mmu-mir-12180, mmu-mir-12191, mmu-mir-702, mmu-mir-12206, mmu-mir-1903, mmu-mir-7001, mmu-mir-5627, mmu-mir-3968, mmu-mir-6374, mmu-mir-146b, mmu-mir-8096, mmu-mir-8091, mmu-mir-6236, mmu-mir-7673, mmu-mir-7088, mmu-mir-21c, mmu-mir-21a, mmu-mir-688, mmu-mir-8120, mmu-mir-6974,
mmu-mir-6546, mmu-mir-187, mmu-mir-142a, mmu-mir-718, mmu-mir-2861, mmu-mir-3547, mmu-mir-93, mmu-mir-1945, mmu-mir-19b-1, mmu-mir-12201, mmu-mir-1946b, mmu-mir-212, mmu-mir-12197, mmu-mir-8099-1, mmu-mir-132, mmu-mir-701, mmu-mir-19a, mmu-mir-7085, mmu-mir-18a, mmu-mir-12187, mmu-mir-6957, mmu-mir-6361, mmu-mir-106b, mmu-mir-5136, mmu-mir-20a,
mmu-mir-5119, mmu-mir-7656, mmu-mir-12192, mmu-mir-138-2, mmu-mir-7677, mmu-mir-92b, mmu-mir-695, mmu-mir-1970c, mmu-mir-1934, mmu-mir-142b, mmu-mir-7687, mmu-mir-350, mmu-mir-8115, mmu-mir-1970b, mmu-mir-6349, mmu-mir-12205, mmu-mir-12196, mmu-mir-8104, mmu-mir-5100, mmu-mir-5620, mmu-mir-6912, mmu-mir-5104b, mmu-mir-6537, mmu-mir-7023, mmu-mir-101c,
mmu-mir-339, mmu-mir-12185, mmu-mir-6992, mmu-mir-6398, mmu-mir-8113, mmu-mir-17, mmu-mir-101a, mmu-mir-7654, mmu-mir-5103, mmu-mir-7671, mmu-mir-6409, mmu-mir-6416, mmu-mir-7681, mmu-mir-3083b, mmu-mir-12193, mmu-mir-1956, mmu-mir-3535, mmu-mir-6927, mmu-mir-7658, mmu-mir-3960, mmu-mir-7216, mmu-mir-7060

Level 2: binding at a promoter supported by high-throughput data (272):
mmu-let-7a-1, mmu-let-7d, mmu-let-7f-1, mmu-let-7g, mmu-let-7i, mmu-mir-101b, mmu-mir-103-2, mmu-mir-1190, mmu-mir-1192, mmu-mir-1249, mmu-mir-1291, mmu-mir-1306, mmu-mir-140, mmu-mir-150, mmu-mir-151, mmu-mir-155, mmu-mir-15a, mmu-mir-16-1, mmu-mir-1668, mmu-mir-181a-1, mmu-mir-181b-1, mmu-mir-1839, mmu-mir-1843a, mmu-mir-1843b, mmu-mir-186,
mmu-mir-1892, mmu-mir-1893, mmu-mir-1894, mmu-mir-1896, mmu-mir-1898, mmu-mir-1902, mmu-mir-1907, mmu-mir-1927, mmu-mir-1929, mmu-mir-1930, mmu-mir-1931, mmu-mir-1938, mmu-mir-1943, mmu-mir-1950, mmu-mir-1951, mmu-mir-1955, mmu-mir-1958, mmu-mir-1960, mmu-mir-1967, mmu-mir-1982, mmu-mir-1b, mmu-mir-207, mmu-mir-219b, mmu-mir-22, mmu-mir-23b,
mmu-mir-24-1, mmu-mir-26a-2, mmu-mir-26b, mmu-mir-27b, mmu-mir-29a, mmu-mir-29b-1, mmu-mir-29b-2, mmu-mir-29c, mmu-mir-301a, mmu-mir-3058, mmu-mir-3061, mmu-mir-3062, mmu-mir-3064, mmu-mir-3066, mmu-mir-3068, mmu-mir-3069, mmu-mir-3075, mmu-mir-3076, mmu-mir-3077, mmu-mir-3084-1, mmu-mir-3084-2, mmu-mir-3087, mmu-mir-3091, mmu-mir-3094, mmu-mir-30c-1,
mmu-mir-30d, mmu-mir-30e, mmu-mir-3101, mmu-mir-3112, mmu-mir-326, mmu-mir-33, mmu-mir-331, mmu-mir-340, mmu-mir-342, mmu-mir-343, mmu-mir-345, mmu-mir-3473e, mmu-mir-3473f, mmu-mir-3473g, mmu-mir-3569, mmu-mir-3618, mmu-mir-3971, mmu-mir-423, mmu-mir-466q, mmu-mir-5104, mmu-mir-5106, mmu-mir-5113, mmu-mir-5116, mmu-mir-5121, mmu-mir-5122,
mmu-mir-5123, mmu-mir-5125, mmu-mir-5128, mmu-mir-5131, mmu-mir-5132, mmu-mir-5133, mmu-mir-5134, mmu-mir-546, mmu-mir-5616, mmu-mir-5618, mmu-mir-5619, mmu-mir-5621, mmu-mir-568, mmu-mir-5710, mmu-mir-6345, mmu-mir-6371, mmu-mir-6387, mmu-mir-6403, mmu-mir-6407, mmu-mir-6418, mmu-mir-6516, mmu-mir-6538, mmu-mir-6541, mmu-mir-6769b, mmu-mir-686,
mmu-mir-687, mmu-mir-6896, mmu-mir-6897, mmu-mir-6898, mmu-mir-6899, mmu-mir-6900, mmu-mir-6902, mmu-mir-6904, mmu-mir-6905, mmu-mir-6907, mmu-mir-6910, mmu-mir-6911, mmu-mir-6913, mmu-mir-6916, mmu-mir-6920, mmu-mir-6921, mmu-mir-6922, mmu-mir-6928, mmu-mir-693, mmu-mir-6931, mmu-mir-6932, mmu-mir-6933, mmu-mir-6935, mmu-mir-6942, mmu-mir-6943,
mmu-mir-6951, mmu-mir-6952, mmu-mir-6954, mmu-mir-6955, mmu-mir-6958, mmu-mir-6961, mmu-mir-6962, mmu-mir-6964, mmu-mir-6965, mmu-mir-6966, mmu-mir-6967-1, mmu-mir-6967-2, mmu-mir-697, mmu-mir-6970, mmu-mir-6971, mmu-mir-6973a, mmu-mir-6975, mmu-mir-6979, mmu-mir-6984, mmu-mir-6986, mmu-mir-6987, mmu-mir-6988, mmu-mir-6989, mmu-mir-6990, mmu-mir-6993,
mmu-mir-6994, mmu-mir-6996, mmu-mir-6997, mmu-mir-6999, mmu-mir-700, mmu-mir-7002, mmu-mir-7003, mmu-mir-7008, mmu-mir-7009, mmu-mir-7016, mmu-mir-7017, mmu-mir-7019, mmu-mir-7021, mmu-mir-7022, mmu-mir-7024, mmu-mir-7026, mmu-mir-7027, mmu-mir-7028, mmu-mir-7031, mmu-mir-7033, mmu-mir-7036a, mmu-mir-7036b, mmu-mir-7037, mmu-mir-7039, mmu-mir-704,
mmu-mir-7041, mmu-mir-7042, mmu-mir-7046, mmu-mir-7050, mmu-mir-7052, mmu-mir-7053, mmu-mir-7054, mmu-mir-7058, mmu-mir-7059, mmu-mir-7061, mmu-mir-7063, mmu-mir-7064, mmu-mir-7065, mmu-mir-7068, mmu-mir-7069, mmu-mir-707, mmu-mir-7070, mmu-mir-7075, mmu-mir-7077, mmu-mir-7078, mmu-mir-7081, mmu-mir-7083, mmu-mir-7087, mmu-mir-7089, mmu-mir-709,
mmu-mir-7090, mmu-mir-7115, mmu-mir-7117, mmu-mir-719, mmu-mir-721, mmu-mir-7212, mmu-mir-7219, mmu-mir-7227, mmu-mir-7231, mmu-mir-7237, mmu-mir-7238, mmu-mir-744, mmu-mir-7578, mmu-mir-761, mmu-mir-7646, mmu-mir-7647, mmu-mir-7648, mmu-mir-7650, mmu-mir-7651, mmu-mir-7652, mmu-mir-7655, mmu-mir-7659, mmu-mir-7661, mmu-mir-7663, mmu-mir-7665,
mmu-mir-7668, mmu-mir-7669, mmu-mir-7670, mmu-mir-7672, mmu-mir-7674, mmu-mir-7675, mmu-mir-7a-1, mmu-mir-8092, mmu-mir-8093, mmu-mir-8094, mmu-mir-8097, mmu-mir-8098, mmu-mir-8101, mmu-mir-8106, mmu-mir-8108, mmu-mir-8112, mmu-mir-8114, mmu-mir-8118, mmu-mir-8119, mmu-mir-872, mmu-mir-874, mmu-mir-877
